# ligase activity, forming carbon-nitrogen bonds

Organism: Candida dubliniensis CD36
Source: Gene Ontology annotations
Aspect: molecular function
Evidence codes: IEA electronic annotation

Catalysis of the joining of two molecules, or two groups within a single molecule, via a carbon-nitrogen bond, with the concomitant hydrolysis of the diphosphate bond in ATP or a similar triphosphate.

Genes annotated directly (1):
- CD36_65350 (uncharacterized protein): enables, IEA

Further genes annotated to more specific terms (7):
- CD36_22650 (putative asparagine synthase)
- CD36_19030 (tetrahydrofolate synthase)
- CD36_71120 (dihydrofolate synthase)
- CD36_05290 (glutamyl-tRNA(Gln) amidotransferase subunit)
- URA2 (bifunctional carbamoylphosphate synthetase/aspartate transcarbamylase)
- MIS12 (Mis12p)
- ADE5,7 (bifunctional aminoimidazole ribotide synthase/glycinamide ribotide synthase)

Identifier: GO:0016879
Parent terms: is a ligase activity
Child terms with annotated genes: formate-tetrahydrofolate ligase activity (1); phosphoribosylamine-glycine ligase activity (1); acid-amino acid ligase activity (2); cyclo-ligase activity (1); carbon-nitrogen ligase activity, with glutamine as amido-N-donor (3)
